Phenotype: Short mandibular rami
Species: Homo sapiens
Database: Human Phenotype Ontology gene annotations
Identifier: HP:0003778
Synonyms: Short body and ramus of mandible; Short mandibular ramus; Underdeveloped mandibular rami
Parent terms: is a Micrognathia; is a Abnormal mandibular ramus morphology
Child terms with annotated genes: Short mandibular condyles (3)

Genes with this phenotype in their diseases (4):
- HMX1 (H6 family homeobox 1): oculoauricular syndrome (OMIM:612109, 1/3)
- KCNJ2 (potassium inwardly rectifying channel subfamily J member 2): Andersen-Tawil syndrome (OMIM:170390)
- NFIX (nuclear factor I X): Marshall-Smith syndrome (OMIM:602535)
- PLCB4 (phospholipase C beta 4): auriculocondylar syndrome 2 (OMIM:614669)

Further genes annotated to more specific terms (2):
EDN1 GNAI3
